Frequency of tenseness/restlessness in last 2 weeks 2070
Homo sapiens, Enrichr library UK Biobank GWAS v1

Set type: genes mapped to variants associated with a trait
Resource: https://www.ukbiobank.ac.uk/tag/gwas/

Genes (20):
OR5V1, LHX8, TRIM27, CRHR1, KANSL1, HLA-DQB1, FAM120AOS, H2BC11, TRIM26, ELAVL2, NSF, TRIM31, SIPA1L1, CELF2, HLA-B, SCAND3, MYO1H, OR10C1, PGBD1, MICB
